Distal 17p13.3 microdeletion syndrome ORPHA:261257
Homo sapiens, Enrichr library Orphanet Augmented 2021

Set type: genes associated with a disease
Resource: http://www.orphadata.org/

Genes (101):
- CCT6A (chaperonin containing TCP1 subunit 6A)
- ZNF664 (zinc finger protein 664)
- HSPD1 (heat shock protein family D (Hsp60) member 1)
- NCS1 (neuronal calcium sensor 1)
- PAICS (phosphoribosylaminoimidazole carboxylase and phosphoribosylaminoimidazolesuccinocarboxamide synthase)
- PTGES3 (prostaglandin E synthase 3)
- IPO7 (importin 7)
- YWHAG (tyrosine 3-monooxygenase/tryptophan 5-monooxygenase activation protein gamma)
- PSMD11 (proteasome 26S subunit, non-ATPase 11)
- SAE1 (SUMO1 activating enzyme subunit 1)
- MRFAP1 (Morf4 family associated protein 1)
- DDX1 (DEAD-box helicase 1)
- MORF4L2 (mortality factor 4 like 2)
- PAIP1 (poly(A) binding protein interacting protein 1)
- GCSH (glycine cleavage system protein H)
- FJX1 (four-jointed box kinase 1)
- THAP10 (THAP domain containing 10)
- DAG1 (dystroglycan 1)
- HSP90AA1 (heat shock protein 90 alpha family class A member 1)
- HSP90AB1 (heat shock protein 90 alpha family class B member 1)
- FKBP4 (FKBP prolyl isomerase 4)
- RAN (RAN, member RAS oncogene family)
- HMGB3 (high mobility group box 3)
- PACSIN3 (protein kinase C and casein kinase substrate in neurons 3)
- EPB41L1 (erythrocyte membrane protein band 4.1 like 1)
- ST13 (ST13 Hsp70 interacting protein)
- HSBP1 (heat shock factor binding protein 1)
- UBE2K (ubiquitin conjugating enzyme E2 K)
- OLA1 (Obg like ATPase 1)
- PSMB5 (proteasome 20S subunit beta 5)
- TOMM20 (translocase of outer mitochondrial membrane 20)
- NUTF2 (nuclear transport factor 2)
- MORF4L1 (mortality factor 4 like 1)
- DDAH1 (dimethylarginine dimethylaminohydrolase 1)
- LAPTM4B (lysosomal protein transmembrane 4 beta)
- PSMD1 (proteasome 26S subunit, non-ATPase 1)
- TMEM237 (transmembrane protein 237)
- VDAC2 (voltage dependent anion channel 2)
- MTCH2 (mitochondrial carrier 2)
- B9D1 (B9 domain containing 1)
- JPT2 (Jupiter microtubule associated homolog 2)
- DYNLL1 (dynein light chain LC8-type 1)
- CDR2L (cerebellar degeneration related protein 2 like)
- CTXN1 (cortexin 1)
- MYL6B (myosin light chain 6B)
- HNRNPAB (heterogeneous nuclear ribonucleoprotein A/B)
- WASF1 (WASP family member 1)
- CAPRIN1 (cell cycle associated protein 1)
- B4GALT2 (beta-1,4-galactosyltransferase 2)
- DSTN (destrin, actin depolymerizing factor)
- ATP5F1B (ATP synthase F1 subunit beta)
- MID1 (midline 1)
- CBX1 (chromobox 1)
- NUCKS1 (nuclear casein kinase and cyclin dependent kinase substrate 1)
- YWHAQ (tyrosine 3-monooxygenase/tryptophan 5-monooxygenase activation protein theta)
- USP22 (ubiquitin specific peptidase 22)
- PFN2 (profilin 2)
- TUBA1B (tubulin alpha 1b)
- HDAC2 (histone deacetylase 2)
- FKBP3 (FKBP prolyl isomerase 3)
- AHCY (adenosylhomocysteinase)
- KLHL23 (kelch like family member 23)
- ATXN10 (ataxin 10)
- UCK2 (uridine-cytidine kinase 2)
- MEX3A (mex-3 RNA binding family member A)
- AIF1L (allograft inflammatory factor 1 like)
- NONO (non-POU domain containing octamer binding)
- HACD3 (3-hydroxyacyl-CoA dehydratase 3)
- VDAC1 (voltage dependent anion channel 1)
- SEZ6L2 (seizure related 6 homolog like 2)
- RBFOX2 (RNA binding fox-1 homolog 2)
- YWHAE (tyrosine 3-monooxygenase/tryptophan 5-monooxygenase activation protein epsilon)
- GOT2 (glutamic-oxaloacetic transaminase 2)
- STRAP (serine/threonine kinase receptor associated protein)
- NT5DC2 (5'-nucleotidase domain containing 2)
- ENAH (ENAH actin regulator)
- STAU1 (staufen double-stranded RNA binding protein 1)
- TUBG1 (tubulin gamma 1)
- MDH2 (malate dehydrogenase 2)
- CSE1L (chromosome segregation 1 like)
- CDK2AP1 (cyclin dependent kinase 2 associated protein 1)
- SET (SET nuclear proto-oncogene)
- AP2B1 (adaptor related protein complex 2 subunit beta 1)
- ARPC1A (actin related protein 2/3 complex subunit 1A)
- SCD (stearoyl-CoA desaturase)
- TEAD4 (TEA domain transcription factor 4)
- IPO5 (importin 5)
- ACOT7 (acyl-CoA thioesterase 7)
- TUBB4B (tubulin beta 4B class IVb)
- AADAT (aminoadipate aminotransferase)
- AARS1 (alanyl-tRNA synthetase 1)
- LARP1 (La ribonucleoprotein 1, translational regulator)
- EFNB3 (ephrin B3)
- PCGF2 (polycomb group ring finger 2)
- TUBB (tubulin beta class I)
- GLO1 (glyoxalase I)
- CKAP5 (cytoskeleton associated protein 5)
- SEPHS1 (selenophosphate synthetase 1)
- PTPRF (protein tyrosine phosphatase receptor type F)
- STIP1 (stress induced phosphoprotein 1)
- TEAD1 (TEA domain transcription factor 1)
